opioid use
Homo sapiens, DisGeNET, all sources

UMLS: C0240602
Class: Mental or Behavioral Dysfunction

Score below 0.1, mostly text-mined (39):
TCF21, CORO7, ARSA, ERAS, TWIST1, ALAD, AMH, KLK3, TSPO, CD28, CDKN2A, CHRM3, COMT, CYP2D6, DNMT3A, DRD2, HLA-B, MME, OPRD1, OPRK1, P4HB, PAEP, CFP, PNOC, SCD,
TFCP2, ZNF35, B3GAT1, DESI1, FLVCR1, PADI1, NDE1, CPAP, SEMA6A, PDIA2, SLC35G1, RICTOR, TSLIG1, H3P10
